GOMF_TRANSFERASE_ACTIVITY_TRANSFERRING_PHOSPHORUS_CONTAINING_GROUPS
Homo sapiens, MSigDB 2026.2.Hs, GO molecular function

transferase activity, transferring phosphorus-containing groups

Exact source: GO:0016772

Members (856):
PINK1, UPRT, NTRK2, POLD1, GYS1, PRKG1, POLL, RASSF2, NEK5, ACAD11, WNK1, DYRK1A, KDR, DLG1, LMTK1, POLR2F, NME3, DGKZ, MELK, MAP3K11, CRLS1, MAP4K3, ARAF, EPHA4, STK17A,
DGKH, LIMK1, POLR3A, TENT4B, POLE, NMRK1, PRKACA, MAPK3, CDK2, TBCK, MAPK15, PPIP5K2, BCKDK, NRBP1, STYK1, GSK3B, UAP1, SGMS1, FKRP, CLK4, MAST1, POLN, CKM, MAST2, MET,
MAP3K8, CDK11B, PRPS1L1, CMAS, HK3, STK16, POLR3K, RIPK4, EPHA6, DTYMK, MAP3K14, PRKD2, HIPK4, SEPHS1, MAP2K2, TEP1, EPHB6, TSSK4, STK31, RPS6KA4, BMPR2, CSNK1G2, AVP, PKLR, FLT1,
HASPIN, FGFRL1, SELENOO, INSRR, CERKL, PI4KAP2, PCK1, EPHB1, XYLB, CKMT1A, NYNRIN, C8orf44-SGK3, NME7, PHKA1, UCK1, NEK1, POLR1D, POLE3, TTBK1, NME4, CMPK2, BMPR1A, IPMK, MAPK12, LCK,
PIP5KL1, SPEGNB, MAP4K4, CHEK1, TRIM28, TGFBR2, CHKB, BAZ1B, POLQ, TSSK2, PAPSS2, EFNB3, CDK9, GUCY2C, PIGG, FGGY, LMTK3, AKT3, STKLD1, PPIP5K1, SLK, SNRK, FLT4, MED21, SIK2,
PIGO, PIK3C2G, HJV, FES, G6PC1, COASY, HK1, PRIMPOL, CSF1R, MAPKAP1, OAS3, SRPK1, MAPK4, MAP3K6, GALT, NIM1K, STK40, CDKL3, PRKCB, PEAK3, TNK1, AK7, RICTOR, EPHB3, PRKAG1,
TUT7, GNPTAB, PIP4K2C, MAP2K5, PAK5, CRPPA, PIK3R3, MARK4, NME1, MKNK2, AKT2, PGM2L1, CSNK1D, TSLIG1, VRK1, PRKCZ, FCSK, TAOK3, PKN3, PIK3C2B, DAPK2, PFKFB1, MOCS3, FAM20B, COQ8A,
PIK3R6, NT5C3A, EIF2AK2, TGFBR3L, PI4KA, PRP4K, PAK6, SYK, PRKAA1, OXSR1, FPGT, CTU1, TBK1, CSNK1E, KARS1, TUT1, HIPK3, SIK3, PIK3CG, ABL1, LATS1, MATK, IGF1R, PRKACG, LIMK2,
PAK4, IDNK, EPHB4, SAMD8, PCK2, CCND1, FGFR1, GK5, CCL5, PMVK, ALK, POLR2I, PANK3, ROS1, PIK3R1, PLK1, RIOK2, DYRK3, JAK2, IPPK, PDK3, NPR1, UHMK1, CSK, SEPHS2,
CCNH, BLVRA, CDK3, PAPOLG, TENT2, ACVR1B, ATP23, PAK1, RPS6KA3, RSKR, CCL3, FASTK, BRD3, SELENOI, ETNK2, CDC42BPB, CASK, CIITA, CSNK2B, PIKFYVE, OBSCN, PIM1, CAMKV, GRK2, PTK2B,
PKDCC, LTK, AGK, TPK1, PDK2, ACVR1C, STK36, PNPT1, RTCB, STK4, CAMKK2, ERBB3, CDC42BPA, RPS6KA6, ITPKB, MAP3K15, ATR, PRKCQ, SBK1, FHIT, CDC42BPG, POLR2J3, PDK1, POLR2J, MAP3K7,
UGP2, ITPKA, PPM1D, PBK, CAMK1D, PIK3R4, RPS6KA5, MAP3K1, AURKA, NAGK, PSTK, TYK2, GK, MAPK14, TERF1, POLE4, GUK1, POLR3B, PIK3CB, STK26, ERN2, TAOK1, PRIM2, PNCK, FGFR3,
CSNK2A1, N4BP2, CDKL1, NEK6, MAP3K19, PDGFRA, AASDHPPT, FN3KRP, TIE1, AK9, POLD4, MAP3K5, SPEG, DSTYK, DPAGT1, HKDC1, ALPK1, MARK3, PIM3, NRP2, SBK2, STK38L, TRIO, STK32B, DAPK3,
UAP1L1, CDK15, MAPK11, STK17B, IKBKB, POLG2, GRK1, MARK1, PIP5K1B, TSSK6, TP53RK, TYRO3, RPS6KA1, PRAG1, HYKK, MAPK7, CHRAC1, LRRK1, OAS2, PIP4K2B, POLR2L, MED20, STK11, PAK2, TLK1,
MAP3K13, PFKFB4, RIPK2, PHKA2, CIT, CDC7, EPHA1, PLK4, CDK6, PTGES3, UCKL1, MASTL, MAP3K21, NME2, CHUK, DIPK1C, DGKE, CILK1, TAF1L, RPTOR, ULK2, BMP2K, DCLK2, TERT, MAP2K6,
MAPK6, JAK1, MAPK13, MYO3B, ACVR2A, CDK7, BRD4, MAP4K2, POLR2H, PDK4, SHPK, CAD, YES1, DLG2, NEK4, PRIM1, DKC1, KSR2, POLR3H, TJP2, FJX1, CDK1, LTBP1, PTK7, TRPM6,
NEK11, GARS1, SBK3, NT5C2, EPHA8, PCYT1B, EPHA5, CLP1, DMPK, ALPK3, PDGFRL, TRPT1, CDK5R1, AXL, ANKK1, WNK3, MAP3K20, POLR3C, UCK2, FICD, CDKL2, PRKD3, POLR2B, MKNK1, NUDT5,
POLR3F, CAMK2D, PKM, ETNK1, FLAD1, CDK10, PHKG2, MAPK9, FER, MOK, CAMK2B, CCNK, CRCP, AK4, INSR, CDK12, PRKAB2, ROCK2, POLB, ILK, RAF1, TEX14, PTDSS1, ALPK2, HTATIP2,
PLK2, CSNK1A1, NOL9, DYRK1B, PRPS1, CSNK1G3, PFKFB3, MAP2K4, NEK2, BUB1, NME6, PRKAA2, TRIM24, POLR2J2, AK3, NEK7, DCLK3, PDPK1, PRKAG2, TUT4, PTK6, PKN2, STK39, CDIPT, DAPK1,
CGAS, TXK, MAPKAPK5, SIK1, PDGFRB, CHEK2, CHPT1, MARK2, SRC, IP6K1, GRK5, NME9, GLYCTK, HIPK1, CRIM1, TNNI3K, DCK, MTPAP, LATS2, JAK3, BRSK1, PRKD1, FRK, PAPSS1, AK1,
PIK3CA, CAMK2G, CDK14, PANK2, ADK, FGFR4, PCYT1A, TENT5A, AK5, COQ8B, DGKI, REV3L, POLR1C, SMG1, MYLK2, TK1, STK10, EGFR, NRBP2, DGKG, IRAK3, CDS2, KIT, MOS, NMRK2,
CDK5, AKT1, ULK1, POLK, BRD2, NLK, DGKD, KHK, MAP3K10, RIPK3, LTBP4, NRK, ADPGK, NEK3, MTOR, IP6K2, RIOK3, POLR1H, NMNAT1, CCND3, ITPKC, RFK, TNK2, TENT5B, BRDT,
GRK6, NPR2, CSNK2A3, PFKM, LYN, SGK1, CKMT1B, CDK17, PCYT2, SGK2, PFKP, EFNA4, NUAK2, BLK, KALRN, PRKCI, PDXK, EPHA3, MAST3, FLT3, SRMS, TTBK2, THG1L, PTK2, GUCY2D,
TRNT1, ATM, MST1R, TRPM7, MAP3K3, CAMK4, MAST4, CCNE1, EEF2K, TSSK1B, PTDSS2, POLR2E, BUB1B, GK2, DYRK4, PASK, ERN1, RIOK1, EPHA7, PIP5K1C, DDR2, MAP3K9, RET, TENT5C, RIPK1,
ADCY7, EIF2AK1, IP6K3, BRAF, PI4K2A, STK32C, PDIK1L, NTRK1, PANK1, MYLK3, CEPT1, TAOK2, PIK3CD, DCAF1, GPHN, TERF2, EIF2AK3, ROR1, YRDC, MINK1, HIPK2, TLK2, POLM, CPNE3, NEK10,
VRK2, MAP3K2, AURKC, GAK, POLR2K, POLG, CLK1, GYS2, MAP2K7, PKN1, POLR1A, PGS1, GALK2, GSK3A, EFEMP1, ACAD10, MAPKAPK2, STK3, BMPR1B, NTRK3, SPHK2, EPHB2, TGFBR1, PGK1, DOLK,
DCAKD, TESK2, PAPOLA, CCL2, AK2, GRK3, TEK, CCL8, PIPSL, SOSTDC1, CAMK2A, CDKL5, CKMT2, EPHA10, TOP1, PIM2, PRPS2, ALDH18A1, AMHR2, PSKH1, MAP3K4, GRK7, BCR, ERBB2, CSNK2A2,
GUCY2F, TENT4A, PRKAG3, PIGN, MUSK, IRAK4, PRKCA, DNTT, CDK13, CDS1, POLA1, POLR2C, CKB, OAS1, GALK1, DGKK, VRK3, REV1, WNK2, CERK, SPHK1, LMTK2, ROR2, TK2, PFKFB2,
MAP3K12, TTK, TAF1, TAMM41, MLST8, CLK2, PRKCG, STK24, PI4K2B, RPS6KB2, ITPK1, PIP5K1A, CDK16, ACVR1, FKTN, POLD3, POLE2, PRKCE, MPP1, POLI, MAP2K3, GNE, AURKB, PPP1R9B, FGFR2,
PI4KB, PRKCH, AK8, WNK4, BRSK2, MMD2, CLK3, MAPKAPK3, MYO3A, DCLK1, ZAP70, MAGI3, NMNAT2, CDK8, WEE1, PLK3, FGR, PEAK1, CMPK1, TESK1, PNKP, HCK, POLH, EIF2AK4, DGKA,
NADK2, CDKL4, CAMK1, TTN, ABL2, ROCK1, CARD11, SRPK3, TGFBR3, TNIK, STK35, TSSK3, STK38, WEE2, NRP1, IKBKE, MMD, GCK, DGUOK, FN3K, HUNK, TENT5D, BTK, RNGTT, CDK18,
PFKL, CDK20, MAPK1, PRKCD, AAK1, MAPK8, STK25, SGK3, SRPK2, PRKG2, TEC, MAPK10, FYN, CDK4, PIK3C3, RPS6KB1, DGKB, RBKS, BMX, DGKQ, PKMYT1, ERBB4, EFNA3, PRKDC, DYRK2,
NUAK1, SGMS2, PRKACB, EPHA2, TKFC, NEK8, MYLK, MYLK4, GDPGP1, HK2, PIK3C2A, AK6, PRKX, PGK2, CDK19, PHKG1, CDK11A, MAP4K5, POLR2A, MAK, CHKA, FAM20C, MVK, POMK, GMPPB,
STK33, CAMK1G, CAMKK1, ACVRL1, POLR3G, OASL, POLR1B, RPS6KA2, IRAK1, PSKH2, ITK, ACVR2B, STK32A, PAPOLB, MAP4K1, GRK4, CSNK1A1L, ULK3, NADK, DDR1, CTU2, PIP4K2A, LRRK2, NMNAT3, KSR1,
MAP2K1, MERTK, CSNK1G1, POLRMT, NEK9, PAK3
